# Ambroxol hydrochloride

Organism: Homo sapiens
Source: DSigDB
Evidence: text mining of abstracts

Genes named with it (2):
- GBA1 (glucosylceramidase beta 1): PMID 24574503, 24574503, 23158495, 23936319, 23936319, 21106416
- TNF (tumor necrosis factor): PMID 19636975, 19636975, 24669082, 20669672, 20669672, 21845882
